Organism: Homo sapiens
Source: Enrichr library Rummagene signatures
Set type: gene sets mined from supplementary tables of open-access papers
Resource: https://rummagene.com/

Labelled up (94):
- ADGRL4 (adhesion G protein-coupled receptor L4)
- AJM1 (apical junction component 1 homolog)
- ANAPC16 (anaphase promoting complex subunit 16)
- ANKRD1 (ankyrin repeat domain 1)
- AVPR1B (arginine vasopressin receptor 1B)
- CEACAM18 (CEA cell adhesion molecule 18)
- CEACAM20 (CEA cell adhesion molecule 20)
- CFH (complement factor H)
- DDX43 (DEAD-box helicase 43)
- DMRTA1 (DMRT like family A1)
- FAM217A (family with sequence similarity 217 member A)
- FAM24A (family with sequence similarity 24 member A)
- FAM24B (family with sequence similarity 24 member B)
- FAXDC2 (fatty acid hydroxylase domain containing 2)
- FBLL1 (fibrillarin like rRNA 2'-O-methyltransferase 1)
- FCER1A (Fc epsilon receptor Ia)
- FOXD4 (forkhead box D4)
- FOXD4L1 (forkhead box D4 like 1)
- FOXD4L3 (forkhead box D4 like 3)
- FOXD4L4 (forkhead box D4 like 4)
- FOXD4L5 (forkhead box D4 like 5)
- FOXD4L6 (forkhead box D4 like 6)
- FOXG1 (forkhead box G1)
- GJA10 (gap junction protein alpha 10)
- GPR21 (G protein-coupled receptor 21)
- GPR25 (G protein-coupled receptor 25)
- GPR6 (G protein-coupled receptor 6)
- GPR75 (G protein-coupled receptor 75)
- HTRA4 (HtrA serine peptidase 4)
- IHO1 (interactor of HORMAD1 1)
- KLHDC8B (kelch domain containing 8B)
- KRTAP10-1 (keratin associated protein 10-1)
- KRTAP10-10 (keratin associated protein 10-10)
- KRTAP10-11 (keratin associated protein 10-11)
- KRTAP10-12 (keratin associated protein 10-12)
- KRTAP10-2 (keratin associated protein 10-2)
- KRTAP10-3 (keratin associated protein 10-3)
- KRTAP10-4 (keratin associated protein 10-4)
- KRTAP10-5 (keratin associated protein 10-5)
- KRTAP10-6 (keratin associated protein 10-6)
- KRTAP10-8 (keratin associated protein 10-8)
- KRTAP10-9 (keratin associated protein 10-9)
- KRTCAP3 (keratinocyte associated protein 3)
- LIPF (lipase F, gastric type)
- LRRC42 (leucine rich repeat containing 42)
- MARCHF11 (membrane associated ring-CH-type finger 11)
- MELK (maternal embryonic leucine zipper kinase)
- MFSD6L (major facilitator superfamily domain containing 6 like)
- MS4A14 (membrane spanning 4-domains A14)
- MYCT1 (MYC target 1)
- NKAPL (NFKB activating protein like)
- OR11H6 (olfactory receptor family 11 subfamily H member 6)
- OR4C12 (olfactory receptor family 4 subfamily C member 12)
- OR4K15 (olfactory receptor family 4 subfamily K member 15)
- OR4L1 (olfactory receptor family 4 subfamily L member 1)
- OR4N5 (olfactory receptor family 4 subfamily N member 5)
- PCDHB10 (protocadherin beta 10)
- PCDHB11 (protocadherin beta 11)
- PCDHB12 (protocadherin beta 12)
- PCDHB13 (protocadherin beta 13)
- PCDHB3 (protocadherin beta 3)
- PCDHB6 (protocadherin beta 6)
- PCDHB7 (protocadherin beta 7)
- PCDHB8 (protocadherin beta 8)
- PCDHB9 (protocadherin beta 9)
- PFN3 (profilin 3)
- PRLHR (prolactin releasing hormone receptor)
- PRR23A (proline rich 23A)
- PRR23B (proline rich 23B)
- PRR23C (proline rich 23C)
- PSMA8 (proteasome 20S subunit alpha 8)
- PTH (parathyroid hormone)
- RBM46 (RNA binding motif protein 46)
- REP15 (RAB15 effector protein)
- RIPPLY1 (ripply transcriptional repressor 1)
- RLN1 (relaxin 1)
- RLN2 (relaxin 2)
- SLC18A3 (solute carrier family 18 member A3)
- SLC25A51 (solute carrier family 25 member 51)
- SLC25A52 (solute carrier family 25 member 52)
- SRY (sex determining region Y)
- TMPRSS12 (transmembrane serine protease 12)
- UCN (urocortin)
- UGT3A1 (UDP glycosyltransferase family 3 member A1)
- UGT3A2 (UDP glycosyltransferase family 3 member A2)
- UIMC1 (ubiquitin interaction motif containing 1)
- URAD (ureidoimidazoline (2-oxo-4-hydroxy-4-carboxy-5-) decarboxylase)
- ZNF112 (zinc finger protein 112)
- ZNF486 (zinc finger protein 486)
- ZNF506 (zinc finger protein 506)
- ZNF679 (zinc finger protein 679)
- ZNF722 (zinc finger protein 722)
- ZNF735 (zinc finger protein 735)
- ZPBP2 (zona pellucida binding protein 2)

Set: PMC5838208-12539 2018 285 MOESM1 ESM.xlsx-Body regions-At Least High Up Methylated Body Regions
Study: PMC5838208
